# mucopolysaccharidosis type IIIC

Organism: Xenopus tropicalis
Source: Alliance of Genome Resources disease annotations
Evidence codes: IEA electronic annotation

A mucopolysaccharidosis III that has material basis in homozygous or compound heterozygous mutation in the HGSNAT gene on chromosome 8p11.2-p11.1.

Associated genes (2):
- hgsnat (heparan-alpha-glucosaminide N-acetyltransferase): implicated via orthology, IEA based on HGSNAT (Hsa), Hgsnat (Dme), Hgsnat (Mmu)
- hgsnatl (heparan-alpha-glucosaminide N-acetyltransferase like): implicated via orthology, IEA based on Hgsnat (Dme)

Identifier: DOID:0111393
Synonyms: Acetyl-CoA alpha-glucosaminide acetyltransferase deficiency; heparan-alpha-glucosaminide N-acetyltransferase deficiency; HGSNAT deficiency; MPS 3 C; MPS3C; MPS III C
Parent terms: is a autosomal recessive disease; is a mucopolysaccharidosis III
